Organism: Mus musculus
Source: Enrichr library ESCAPE (part 2 of 2)
Set type: gene sets from embryonic stem cell studies: binding targets, perturbation responses, interactions and screen hits
Resource: http://www.maayanlab.net/ESCAPE/

Up-regulated or higher, continued:
Zfp382, Zfp41, Zfp521, Zfp563, Zfp59, Zfp593os, Zfp60, Zfp607b, Zfp608, Zfp667, Zfp672, Zfp7, Zfp719, Zfp790, Zfp811, Zfp825, Zfp862-ps, Zfp87, Zfp9, Zfp90, Zfp91, Zfp974, Zfpm2, Zhx3, Zic1,
Zmynd10, Znhit6, Zp2, Zscan29, Zswim6, Zswim9, Zyx

Down-regulated or lower (1896):
Gsap, Klra3, Igfbp3, Ubash3a, Arrdc1, 5830448L01Rik, A930024E05Rik, AI661453, BC021767, Slc17a7, Adh4, Cd86, Cmbl, Pdpn, Tdpoz5, Vdr, Plcd1, Copg2, Aqp3, Slc66a2, Clvs2, Fgf18, Ankrd49, Slco4c1, Cacng4,
Abcd4, Pdlim1, Coch, LOC105246914, Or8b101, 9330159F19Rik, Gm16410, Ctsm, 0610005C13Rik, Trpm6, Asgr2, Six1, Siglecg, F420015M19Rik, Slc12a4, Pcdh15, Qpct, Ppp1r27, Prr19, Rpp25, Hoxb8, Mlxipl, Snca, 4931422A03Rik, Lgals9,
Rnf217, Asprv1, Nphs1, Gm5064, Spaca6, Gpr135, H2-M3, Dkk1, Pcdh17, Zar1, Or2z9, Rasal3, Tacstd2, H2-Q5, Tlcd3b, Lpar4, Adra2a, Psmb9, Cdh10, Grb10, Ankrd44, Cxxc5, Plekha6, Mdfic2, Galnt7,
Fgf15, Arhgap8, 5033426E14Rik, Acot6, Gm5301, Zscan4c, Klk10, Spz1, Myo18a, Dnajb13, Flnc, Slc22a7, Plcxd2, 4930551E15Rik, Gm10244, Cabp1, Fbxo24, Mptx1, Rexo2, Npy4r, Aadacl2, Gbp2b, Alox5ap, Nodal, Ggt1,
Or2y14, Kcnk1, Garem2, Plaur, Pard3, Twf2, 1700097N02Rik, Pdzph1, DUXBL, Magee2, Adipoq, A430057M04Rik, Smim3, Coro7, Ptchd4, Slc28a1, Brme1, Ehbp1, Kctd8, Platr5, Hes3, Tubb3, Gm11545, Foxq1, Aspa,
Dapk1, Acsl5, Npas1, Platr25, Tex12, Plbd1, Gm5606, Trav7-4, Crhbp, Lonrf2, Serpinb9e, Oas1h, Adam25, Cyp2c54, E030013I19Rik, Oas1g, Srxn1, Pla2g12b, Dusp9, Bcl11a, Thsd1, Redrum, Cebpe, Fbxl18, Cd55,
Gask1b, Or10a5, Lgals4, Acta1, Elavl3, Or8b3, Card9, Mrc2, Eno3, AB041806, Tdpoz8, Myh6, Chdh, Ldoc1, Tapbpl, Spink2, Krt71, Myh4, Gm8659, Kcnk4, Emilin3, Steap2, Has2, Wscd2, Ap3b2,
Calr4, Tcf15, Prex2, Defb30, Ppp2r2c, Atp13a4, Syt9, Ano2, Dnai7, Igkv4-69, Ctss, Lef1, E130202H07Rik, Alox15, Gabrb3, Mical3, Cmtm4, Ssmem1, Nrg1, Lpar1, Or5an6, B4galnt3, 3110083C13Rik, Abtb3, Bahcc1,
EG640081, Trav3-3, Llgl2, En2, Tal1, Camkv, Rhbdl3, Akap19, Rhox4a, Smpdl3b, Cyb561, Tmem63a, Pdgfc, Ak7, Fads2, Zcchc3, LOC545174, Phkg1, Crlf1, Klrg2, Cfap206, Fut9, H2-M10.2, Stra8, C330020E22Rik,
Atxn7l3, Ceacam10, Nostrin, Pkp1, Tmprss12, Parp8, Magohb, 1700123M08Rik, Itpka, Xdh, Dnmt3l, Cyp11a1, Fst, Cpeb1, Igkc, Ltc4s, Hsd17b11, Spmip11, Batf3, Il23a, Xkr7, Itpripl2, Ptprm, Ptpn12, Lama4,
Hs6st2, Tnfsf13os, Adamts5, Tbc1d9, Mab21l4, Myot, C86695, Myo7a, Col5a3, H2-Q8, Slc6a13, C330026N13Rik, Arhgef38, Tpd52l1, Adad2, Drc1, Tcstv3, Cdh20, Prrg4, Ccdc92b, Pdgfb, Nr0b2, Rnf213, Ca5a, Zfp979,
Crxos, Gtf2a1l, Ckmt1, Epb41l5, D630003M21Rik, Gm8016, Rhox4d, Lpl, Id1, Ccdc89, Sh2d1a, Sdc3, Nipa1, Taf1d, Cd3e, Acot12, Klk1b5, Wdr86, Max, Tcea2, Smarca1, Pih1d2, Socs7, Abca13, Scd1,
Evx1, Skor1, Usp20, Dmkn, Stmn4, Ms4a4d, Phospho1, Zfp708, Zfp629, Cdh15, BC017612, Rprml, Slc17a2, C330026H20Rik, Niban2, Kcns1, Pla2g10, Exoc3l2, Tmt1a, Krt5, C230066G23Rik, Tnfsf13b, Ppm1j, Slc29a2, Esrp1,
Galr2, Adgre5, Ubtfl1, Galnt3, Pawr, Nrtn, Vwa2, Garin5a, Pitx2, Amn, Fthl17f, Majin, Tmem191, Cylc1, Nckap5, Kcnab2, A830036E02Rik, Tmem278, Prcd, Ifi35, Hormad2, Col2a1, Cstdc4, Mlh3, Klhdc7a,
Aatk, Psmb8, Raly, Itgb2, Aoah, Ucma, Gm1322, Grp, Clstn3, Gabra1, Prpf19, Arhgap9, Rbfa, Acoxl, Sez6, GDAP4, Trim34a, Tmie, Phlda2, Ubxn11, Myl9, Nrbf2, Smyd2, Fam181b, Mindy1,
Rab5c, Eif1a, Krt19, Fan1, Atp1b2, Il15ra, Arl4d, Gm16478, Trh, EG665871, Krabd5, Cacnb3, Cdc50b, C530005A16Rik, Dgcr2, Dusp3, Mreg, Ahr, Clca1, Chmp4c, Cpxm1, Zfp36, Rasd1, Lrfn1, Pfkfb3,
Jph1, 2210417A02Rik, Trpv2, Igfals, Fbxw14, Fgd1, Soat2, Ltb, Ceacam20, E130116L18Rik, Chaf1b, Cyp2c23, Tmem179, Cst13, Rarres1, Trav13-5, Pou4f3, Guca1a, Nceh1, Tmprss3, Mafk, BC061212, Skil, Pfkp, 2310040G24Rik,
Ccdc179, Qtgal, Emilin1, Rdh8, Ulbp1, Ank, Rfpl4, Krt7, Rps2-ps5, Mesp1, Dag1, Vrtn, Tmem125, Rln3, Rras, Spock2, Lmx1a, Ica1l, Rps11, Sox7, Pigt, Defa29, Nherf4, Batf, GM1467,
Lat, Abcg2, Fxyd6, Ppp1r18, Cd55b, Tmem52, Dmrt1, Hes2, Zfp748, Hormad1, Tmprss11c, Kank4os, Cripto, Epdr1, Rest, Kcne3, Apobec3, Apoe, Dpysl4, Nfkbid, Or10d5, 1700022F17Rik, Gnai1, Camk2a, Lsm14b,
Parvb, Pdzd4, Ecel1, Ttn, Egr4, 9430078K24Rik, Inka1, LOC432562, Trerf1, Jam2, Muc19, Pwp1, Tekt2, Usp17la, Itgal, Fancd2, Tcp11x2, Nutf2, Sox17, Tgm1, Actl7b, Pigl, Aim2, Rxrg, Mir670hg,
Cfap90, Ralyl, Cacng7, Homer2, Lasp1, B930042K01Rik, Kcnq2, Zdhhc22, Ddx56, Rtn2, Drd1, Aldh2, Nlrp4f, C530030P08Rik, P2ry1, Myo1f, Tbx15, Ubxn2a, Pygm, Tspyl5, Adgrd1, Lgi2, Iho1, Lct, Pfkm,
Trim67, Tgm6, Mboat4, Tmprss11d, Piwil4, Nrgn, H2-M5, Phgdh, Fzd10, Il17re, H1f1, Slc28a3, Platr7, Pak3, Chchd2l2, Foxr1, Ydjc, Ldb3, Oc90, Diras2, Mok, Vstm5, Slc23a2, Syndig1l, Robo3,
Gpr83, Sohlh1, Tafa4, Lexis1, 5031434O11Rik, Dhcr24, Cyp51, Taf15, Gabra4, Adamtsl4, Pzp2, Or14a260, Rasgef1c, Atg9b, Ifi211, Ripply1, Camk2b, Tesc, Spry3, Ccne1, Gdpd2, Dppa5a, E030011O05Rik, Zic5, Tmed8,
Nxf2, Or8b35, Cth, Bcl2l10, Pnck, Vps13a, Ssbp4, Bmper, Duoxa2, AA388235, Ripk3, Gabrq, Itgb7, LOC100038746, Caln1, Abi3, Notum, Slc25a31, Syt6, Pcdh1, E330037M01Rik, Mpst, EG619965, Rapgef3, Zdhhc15,
Cfap410, Ldha, 1700086P04Rik, Zpbp2, BC020535, Tmem181a, Tmem158, Lama3, Arap1, Mcrip2, Bhlhe22, Rims4, Gm6522, Esp6, Cntfr, Gal3st1, Apol7e, Tdpoz4, Gm5088, Tspan2os, Slc3a2, Lgals1, Tbx1, 1700045I19RIK, Tmem45b,
1810024B03Rik, Trim54, H2bc15, Lad1, 4933424G06Rik, Epb41l1, Eras, Celf4, Slc6a8, Fam184b, Kcna1, Cacna2d1, Dock2, Hopx, Ovol1, Scgn, Toporsl, Klk1b7-ps, n-THgtg5, Ptger4, Cabs1, Stk10, Ccdc116, Foxf2, Prok2,
Epha2, Prss8, Tatdn2, Fam169a, Lgr5, 4833447P13Rik, 4930550C14Rik, Crygn, Myh8, Vmn1r32, Myl2, Gm5086, Pirt, Zyg11a, Speer4c1, Smim33, Jph4, Sertad4, Rab19, Dlk1, Kng2, Islr2, H2-T22, Slc6a7, Tspan32,
Crocc2, Msantd5f1, Rasa4, H2-Q1, Fthl17a, 1700018B24Rik, 4930519F16Rik, Klra7, Dpf1, Platr14, Pdha2, 1700007H22Rik, Iqcg, Wdr95, Cd59b, LOC545904, Ptpre, Or1i2, Mir124a-1hg, Krt17, Rtp4, Kcnj3, Lrcol1, Arl4c, Fcer2a,
5830407P18Rik, Hbq1a, Apobec2, Ppargc1b, GM1291, Tsx, RP23-64F17.3, Ptk7, Bdnf, A830073O21Rik, Etohi7, Rps6kl1, Prom2, Cysltr1, C330004P14Rik, Cspg5, 4933422A05Rik, Kank4, Galr3, Mark1, Jund, Acp5, Ntng1, Upk3b, Pou3f1,
Cfap161, Mcmdc2, Rtkn, Myh7, Cyp4f39, Myc, Cytip, Cyp2s1, 5430431A17Rik, AI314180, Myh13, Gata2, BC066135, Tagln, Iqgap1, Rasgef1b, Pla2g4e, Tcstv6a, Phxr4, 6720475J19Rik, Prss44, Baat, Ifitm3, Col26a1, Tril,
Th, Mroh2b, Prrx2, Txlng, Rlbp1, Meltf, Sema4a, Sncg, Gm4567, Kdm2b, Mmrn2, Gli2, Akr1b1, P3h2, Ncs1, Gm525, Usp22, Lgals7, Pde4b, Arhgef9, Tmprss6, Mboat2, Mcu, Nox4, Gins2,
Gsg1, Rcsd1, Cdk2ap1, Crmp1, Lrrk1, Atf3, Grin2c, Gbp3, Cdc42ep3, Lypd6b, Krt42, Bicdl2, Gm5989, Sardh, Fastkd2, Cstad, Vash2, Slitrk5, Pcolce, Aplp1, 2900026A02Rik, Slc37a1, Teddm3, Aurkc, Pof1b,
2610307P16Rik, Ptgir, Dab2, Sptbn2, Mup20, Ca6, Usp50, Tap2, Actg-ps1, Tafa3, Sncaip, Pea15a, 1700020N01Rik, Foxd3, Sgo2b, A430018G15Rik, AI506816, Fgf20, Fbxw16, GM3120, Il24, Thbs3, Plac9, Dpp6, Kcnk5,
Hspb1, Ehbp1l1, Sfrp4, Slc47a1, Slc13a4, Nexn, Tchh, 4930509E16Rik, Grin2d, Zfp493, MSZF81, 2900041M22Rik, Mrgpra4, Dll4, Diras1, 2610528J11Rik, Scube3, Tcstv5a, Prr5l, Ocm, Slc29a3, Fam89a, Tmem45a, G730013B05Rik, Gm128,
Bdkrb2, Zfp114, BC016201, Slc68a2, C87499, Npm3, Wtip, BC052688, Thbs4, Cnih3, Cox7b2, Sgms2, Zfp125, Tmem63c, Tnnt2, 1700029M20Rik, Akr1c18, Rhbg, Spon1, 6720467L15RIK, Cfap43, Jarid2, Il1r2, Hesx1, Zscan5b,
Azgp1, Ptprj, Apol7b, Runx1t1, Krt14, Tspan5, Gpr45, Serpinb6d, Card11, Taf7l2, Irak3, Klk1b24, Ccno, Gabra3, Larp4b, Carhsp1, Mrc1, Prkcg, Mep1b, Nkpd1, Scgb1c1, Aire, Mup4, Dpf3, Lhx8,
Gm11961, Gpm6a, H3c13, AU015791, Or10al4, Dock6, Ltb4r1, Trps1, Ush1c, Pinlyp, Hal, Slc18a1, Tcea3, Alms1, Has1, Rarg, Serpinb9, Dtna, Itm2c, Cnga3, Tns2, Hs3st4, Atp10a, 9930014A18Rik, Cilp2,
Upk3bl, Gcnt3, Cdv3, Hrmt1l2-rs, Colec12, Ntrk1, Cyp7b1, Fbxo21, Cpne9, Gpha2, Pgam2, Smyd1, Ndrg2, Igsf21, Tcstv1a, Pramel13, Vmn2r-ps105, Irgm1, Csta2, Klk1b26, 2810459M11Rik, Mindy4, Oprl1, Phc3, Plxdc1,
Aff3, Cks1b, Ston2, Aldh1a7, Rnf112, Or6c217, Fam236c, Gpc6, Ptgds, Mall, Vstm2l, Col14a1, Tuba3b, Ang2, Trnp1, Or5g25, Kcng4, G430095P16Rik, Sycp1-ps1, Nos3, Tob1, Cdk5r2, Msantd5f6, Loxl4, Cacng8,
Plac1, Aprt, Krt79, Dlx6, Slc34a2, Eva1a, Cdhr1, Thsd7a, Cplx1, 2310034G01Rik, Rsph4a, Kis2, CYPT8, Phldb2, Capn2, Pdzk1ip1, Sgca, H2-Q6, 1700121N20Rik, Gse1, Padi3, Insc, Wnt3, Efcab9, Ca10,
A930018O16Rik, Tmed9, Fam240a, Rab32, Ldlrad4, Igkv4-63, B230344G16Rik, Ccdc160, Ahcyl2, Resp18, Jph2, Shisa2, Myh3, Fam162b, Tmem59l, Foxp1, Rapgef4, Tha1, Msx1, Rbbp4, Lgals6, Myo1g, Kynu, Defb25, Drd4,
Esyt3, Snorc, Srgn, Adad1, Abca1, Acta2, Plxna4, AY761184, Pabpc6, Or10ak11, Arhgap27os2, Mypn, Trim63, Cbr3, Prtn3, Prss42, Mlkl, Pank3, Ly6k, Ckmt2, Rasgrp2, 4933407I18Rik, Fstl5, Clxn, Ampd3,
Bbx, Prlr, 4930486L24Rik, Slc16a11, Ankrd45, Dipk1c, Trim47, Slc22a28, Gpx4, G2e3, A230045G11Rik, Pvr, Fam53c, Smim48, Myom2, Rhox4g, Qrich2, Gpx7, Gpx6, Psd4, 8430430B14Rik, Htr1b, Dcn, Mapk11, Ccnd2, Ccn3,
Lrrc8c, Snta1, Slc5a7, Il25, LOC625360, Fcor, Tgfbi, Ankrd24, 1700049E22Rik, Tex101, Cxcl10, Slc22a20, Slc44a2, Nrg2, Syce1, Krt16, Cd68, Zfp428, Acer1, Pbp2, 9130401L11Rik, Tpk1, Cubn, Atp1a3, Prdm16,
Gdf15, 1700013H16Rik, Csta1, Plekhs1, 4930533B18Rik, Csmd2, Tead3, Calcoco2, Msh4, 1700019A02Rik, Tmem54, Thoc5, Gm5891, Hapln4, Trim12c, Col25a1, Cpz, Mmd2, Mlc1, Nlrp6, Pot1b, Map6, Apof, Adamts18, Mbnl2,
Ffar4, Por, Or2y7, 1700016F12Rik, Dleu7, Kng1, Loxl2, Coxfa4l2, D7Zem2, Mrgprf, Tubal3, Papolb, Cldn7, Lmna, Tdrkh, Slc6a1, Amz1, Scarf1, Sema6c, Them7, Prkcb, Erg, Hbb-b1, Obscn, Irak2,
Hsbp1l1, Cdrt4, Trim30a, Fxyd4, Slc29a4, Hs3st6, Gfm2, Ube2dnl1, Adam19, Depdc7, Senp3, Stk32c, Hpca, Cdx4, Sh3tc2, Il17b, 5033404E19Rik, Tbc1d4, Pde2a, AU020206, Mrpl23, Cox8c, Vmn1r33, Apol10b, Trim52,
Dgat2, Lrguk, Tasp1, Agxt, Mael, Kctd1, Sfrp1, Shfl, Chst7, D3Ertd751e, Abo, Sox1, Slc26a4, Syne1, Cops3, Cdhr4, Oacyl, Kif26b, Ggt5, Cldn1, Cdh9, Glrb, Ovol2, Gstp1, Dis3l,
Mt4, Sox18, Arrb1, AA414992, Slamf9, Hrc, Clmp, Gngt2, Clnk, Cyp4f14, Pramel17, Fastkd5, Cfap52, Mdh1b, Arhgap27, Mmp23, Igf2bp1, Pdzd7, Slc38a7, Tapbp, Eif1ad15, Hrh3, Slc43a3, Adam22, Ifi47,
Cryba1, Actn2, Kat6a, Fkbp10, Sycp3, Nptx1, Cd74, 9430041J12Rik, Tbx22, Col18a1, Limk1, AI747448, Rimbp3, Grifin, Nlrp9b, Asb10, Bmp1, Trim6, Lce1i, Plac8, Six4, Slc51a, Msl3l2, Spdye4b, Fbxo17,
Jakmip1, C1qtnf2, Plekha2, Vwa1, Mal2, Lingo1, Igsf9, Speer5-ps1, Ighv10-3, Cgas, Slc25a15, Slc16a10, Ptgdr, Gm9124, Slc39a8, Serpinb9g, Cul9, B230311B06Rik, Scg3, Sclt1, Mettl8, 3100002H09Rik, Krtap6-5, Gstp2, Fig4,
Or2y10, Fbln7, Rab11fip4, Artn, Prph2, Prph, Gtf3c4, Lrrc27, Nccrp1, Spata22, Gsta3, P2ry2, MSZF17, Nckap1l, Nnmt, Msln, Magea9, Gm7932, A330094K24Rik, Zcwpw1, Slc16a3, Gprin1, BC080695, Celf3, Slc35f2, Ackr5,
Eef1a2, Rhox5, Csrnp2, Gm20558, 1810059H22Rik, EG546540, Oxct2b, LOC675962, Raph1, Cd163, Zfp146, Wfdc15a, Gnat2, Msl2, Gm5821, Pdyn, Awat2, A930017M01Rik, Pip4k2b, Dennd2d, Zfp467, Cthrc1, Or1e1c, Rims2, Dync1i1,
Spns2, Zfp640, Mb21d2, Ptchd1, Cyp2j13, Igkv4-57, Kcnj9, Calca, Tmem35a, Acss1, Kcnj12, Ptgis, Mylpf, Esam, Smtnl1, Mgat3, Rpl10a, AF067063, Mageb11, Rmrp, Itga3, Map1a, Cyb5r2, Thrsp, Col9a2,
Slc32a1, Mfap3l, Prr23a3, Gpr62, Pus3, EG628561, Kirrel2, Exoc3l4, Nsg1, Akap14, Iqcf5, H60a, Ocln, Tpgs2, Haus6, Asic1, Qprt, Gdpd3, Loricrin, Aass, Cfap74, Neb, Cpm, Trank1, Rfpl4b, Slc5a5,
LOC546296, Tspan8, 4930599N23Rik, B3gnt5, Slc7a9, Or8b57, Insyn1, Rassf5, Tmlhe, A730075L09Rik, Cdkl4, Pstpip1, Cidec, Klra12, Gdf1, Cobl, Ascl2, Bmp8b, Gbp2, Serpinb6c, Fcgrt, Fbxo11, Slitrk4, Gm4856, Fthl17e,
Clps, P3h4, Hipk4, Zfp423, Ccdc28a, Cfap144, Rasl10b, Chtf8, Smo, Cfap100, Stmn3, Pnma8a, Myrf, Fam110d, 2310047K21Rik, Eya1, Cphx1, Dzip3, Col13a1, Cytl1, Lrrc2, Golm2, Mov10l1, Pla2g2e, Ankrd33b,
C87679, Tfec, 1600014C10Rik, Suclg2, Mras, Cfap91, Oog1, Galnt14, 1500015L24Rik, Kif21a, Klk1b1, Sycp1, Nat8l, Sox2, Or6b13, Satb1, Crtap, Foxn4, Aldh3b1, A830035A12Rik, Atp2b2, Resf1, Ngb, Zfp819, Lrrc3b,
DBC1, Gm973, Crisp1, Ids, Podn, Atoh7, St8sia4, Ccdc85a, Gsta1, Rflna, Kif13b, Hivep2, Spata45, Fam236e, Rnf39, Anxa1, Zfp985, Camk1d, Chrna5, Psap, Jade2, Misp3, Foxo1, Castor1, Sema3a,
Ppp1r1a, Cacnb2, Paqr6, Ppp1r13b, Sycp2, 6330409D20Rik, Lin28a, Gca, Tmem254, Magel2, Pou3f3, Or2y1g, 5430421B17, Padi6, Gm614, Pgr15l, Ca4, Scaf1, Nuggc, L3hypdh, 4930465M20Rik, Zfp459, Gadd45b, Syt4, 9430085M18Rik,
Epx, Myo18b, Pdlim7, Itga5, Slc17a9, Eif3k, Klhl40, Ube2q2l, Tspan1, Ttpa, Fam181a, Lrriq4, Fgf3, Cfap53, Miat, Bnc2, Ap1m2, Shroom1, Fkbp6, Pth1r, Clcnkb, Or5m8, Bcl3, Ang, Inpp1,
Pmfbp1, Syndig1, LOC433524, Clmb, Slc1a6, Krt18, Pigz, 2210008F06Rik, Hs3st1, Ldhb, Bnipl, Rad54l2, Slc4a11, Lefty2, Bcar3, 4932412D23Rik, Dnmt3b, Mustn1, Dspp, Meox1, Gm7696, Igkv4-57-1, Hapstr2, Lgals3, Smpd2,
Zc3h4, Tcl1, Unc5b, Mdfic, Amd2, AI597468, Alox12, Ackr2, Wnt3a, Pcsk9, Atp10d, Mup8, Ajm1, Catsperz, Pim1, Chgb, Zmat4, Angptl4, Gpr160, Pcdha6, Or5b21, Atp1a4, Soat1, Tsga8, Glt1d1,
Icosl, Pxdc1, Chst15, Rassf9, Mybl2, Ndufb11b, Steap1, Plpp2, Cpne5, Robo4, Hoxc11, Ehmt2, Elfn1, Mlana, Parp12, Slc15a1, Lrrk2, Prss22, Id3, Dglucy, Ms4a6d, Or6c76b, Lamtor2, Nop10, Fam111a,
Lim2, Psmb10, Tmem184a, Dysf, Deptor, Dapk2, LOC628205, Ca3, Lrtm2, Srm, Nqo2, LOC676330, Lhfpl5, Klk1b3, Cdk3, Ajuba, Cyct, Wfdc2, BC002230, Tax1bp3, Bmp8a, Vwa3b, Cdc42ep5, Tnfaip8l2, 6030443J06Rik,
Tdrd12, Kras, Was, 4930555A03Rik, Erap1, Mdfi, Prr7, Klhl10, Fjx1, Ctf2, Lkaaear1, Fzd3, Cdkl1, Mapt, 5031439G07Rik, Cfc1, Rhox2b, Gas2l2, Akna, Twnk, Bmpr1b, Slc7a8, Pycr2, Flrt1, Dgkz,
Ier5l, Adora2b, Setd7, Adm2, Nes, Lrrn4, Rps6ka1, Herc6, Hycc2, Cd8b1, Fgf4, Wnt4, Epcam, Mtcl3, GM257, Slc5a4b, Hspb2, Cd53, Cd6, Kcnn4, Endog, Ifld5, 9430069I07Rik, Sned1, Defa-rs2,
Tex55, C130036L24Rik, AI504432, A230083N12Rik, Pcdhac1, Stpg1, Semp2l1, Mgat4e, Zcchc18, Fgf13, Anxa10, Neto2, Grb7, Vsir, Ahnak, Glis2, Pwwp2b, Mmp25, Ddx4, Frg2f8, Lyl1, Hoxb1, Speer4cos, Piwil1, Gan,
Cndp2, Pcdhb12, Tspan17, Defa23, Pisrt1, Fgr, Lratd2, Fgf21, Chst5, Dusp7, EG668730, Unc13a, Kcnh6, Hkdc1, Obox6, Gm13016, Dusp1, Sh3tc1, Il15, Nlrp4c, Airim, Pla2g5, Oxsm, Pramel31, Duxf3,
Cyp3a13, Epas1, Hlf, 1700017J07Rik, B3gnt3, Plcxd3, Traf5, Dct, Steap3, Cnn1, Vill, Ap1s3, Dbn1, Otop1, Gatm, Syt10, Zp3, Ptges, Or5ae1, Isyna1, Etv6, Aard, X99384, Capsl, Nmi, Ltb4r2,
Ccnd1, RBMY1A1, Pou5f1, Gap43, Calml4, Ttll9, Fzd8, Fam3d, Or5b124, Cd79b, Pla2g4f, Serpinb9b, Frmd4a, Rsph14, Dok2, Rusc2, Atic, Lcat, Arhgdig, Slc5a11, Klhl23, Tesmin, Klb, Anpep, Aadac,
Gck, Rsad2, Snord3a, Sis, Casq1, Cntn6, Foxa2, Isg15, Inhbb, BC033916, Art3, Prss50, Minar2, GM7963, Ecrg4, Irf1, Cabp2, Akain1, Ptpn20, Tdpoz3, Hsd11b2, Gpr37l1, Vasn, Pramel7, Bcam,
Nufip2, Znf41-ps, Fgf17, Pdzd2, Afap1l2, Syt13, A630001G21Rik, Lefty1, Phyhd1, Dmrtc1c1, Acer2, Pecam1, Mocos, Tap1, Fcgr2b, Krt28, Mfap5, Vsig2, Pdcd1, Cysltr2, Cdkn1c, Tmsb15a, G6pd2, Dppa2, Cdkn2a,
Rsph6a, Lypd3, Slc23a3, Kcnf1, BC021614, Wt1, Cfap57, Slc38a5, Perp, Tyro3, Cntnap2, Adcy7, Ube2ql1, Hck, Nfatc4, Kbtbd13, Igkv4-90, Rrad, AF067061, Lmbrd2, Igtp, Lrrc10, Bhlhe40, Cyp2c40, C78900,
Defa3, Stmn1, Fhad1, 1700108F19Rik, Hsd17b14, Cftr, Sag, Mapk12, Or4f6, Slc19a3, Eppk1, Ankrd27, Smim5, Reg1, Tlr5, Wdr93, L3mbtl3, Ca14, Galnt6, BC049265, Napsa, Nid2, Tmem121, E230001N04Rik, Nrxn2,
Ttc39a, Atp1a2, Chrna9, Chrd, Tagln2, Sox5, G6pc1, Slc20a2, Tmed6, Rbm43, Hmgcll1, Fbln1, Dhrs3, Tnfaip6, Sox2ot, Rex2, Gpr27

Gene list: SOX2-19796622
Study: PMID:19796622
